Organism: Mus musculus
Source: miEAA, miRWalk Pathways mature

microRNAs (21):
mmu-miR-150-5p mmu-miR-15a-5p mmu-miR-27b-3p mmu-miR-149-5p mmu-miR-181a-5p mmu-miR-101a-3p mmu-miR-9-5p mmu-miR-124-3p mmu-miR-223-3p mmu-miR-140-5p mmu-miR-155-5p mmu-let-7b-5p mmu-miR-758-3p mmu-miR-181b-5p mmu-miR-142a-3p mmu-miR-17-5p mmu-miR-340-5p mmu-miR-466l-3p mmu-miR-34b-5p mmu-miR-30b-5p mmu-miR-19b-3p

microRNA set: mmu04672 Intestinal immune network for IgA production
